# inosine salvage

Organism: Schizosaccharomyces pombe
Source: Gene Ontology annotations
Aspect: biological process
Evidence codes: IBA biological aspect of ancestor; IEA electronic annotation

Any process that generates inosine, hypoxanthine riboside, from derivatives of it without de novo synthesis.

Genes annotated directly (1):
- isn1 (IMP 5'-nucleotidase): involved in, IEA; IBA

Identifier: GO:0006190
Parent terms: is a purine ribonucleoside salvage; is a inosine biosynthetic process
